Relations of Homo sapiens SULT4A1 in curated interaction databases, through Pathway Commons

SULT4A1 interacts with AKT1 (IntAct/BioGRID) [PMID 25640309]; ANKRD13C (BioGRID) [PMID 26186194]; APBB2 (IntAct) [PMID 32814053]; ATXN10 (IntAct) [PMID 32814053]; BCL6B (IntAct/BioGRID) [PMID 26186194, 28514442, 33961781]; DPH1 (BioGRID) [PMID 26186194]; DPH2 (BioGRID) [PMID 26186194]; ERMN (IntAct/BioGRID) [PMID 28514442, 33961781]; GFAP (IntAct) [PMID 32814053]; HNRNPH1 (BioGRID) [PMID 26760575]; HTT (IntAct) [PMID 32814053]; JPH3 (IntAct) [PMID 32814053]; MAPK3 (BioGRID) [PMID 20920535]; MAPK8IP3 (IntAct/BioGRID) [PMID 32296183, 33961781]; NDUFV2 (IntAct) [PMID 32814053]; NOS3 (IntAct) [PMID 32814053]; PARVG (IntAct/BioGRID) [PMID 28514442, 33961781]; PIN1 (IntAct) [PMID 19439498]; POT1 (IntAct/BioGRID) [PMID 21044950]; PPP2R2B (BioGRID) [PMID 20920535]; PRNP (IntAct/BioGRID) [PMID 29791485]; PTPA (BioGRID) [PMID 20920535]; RUNX1 (IntAct) [PMID 35914814]; SNCA (IntAct) [PMID 32814053]; SULT1A1 (IntAct/BioGRID) [PMID 28514442, 33961781].
SULT4A1 interacts with SULT1A2 (BioGRID) [PMID 33961781]; SULT1A3 (IntAct/BioGRID) [PMID 28514442, 33961781]; SULT1A4 (IntAct/BioGRID) [PMID 28514442, 33961781]; SULT1C2 (BioGRID) [PMID 33961781]; SULT2B1 (BioGRID) [PMID 33961781]; TGM1 (IntAct/BioGRID) [PMID 32296183].